Organism: Homo sapiens
Source: Harmonizome dataset Pathway Commons Protein-Protein Interactions
Set type: interacting protein
Association: protein-protein associations from low-throughput or high-throughput protein-protein interaction data
Measurement: association by data aggregation

Genes (14):
ZBTB43, KRTAP4-12, CEP72, TRIM27, BEGAIN, PNMA2, NINL, CCNDBP1, TFIP11, MDFI, MAST2, TRIM37, CEP44, CCDC85B

Gene set: ZNF417
zinc finger protein 417.  (NCBI Entrez Gene Database, 147687)
Link: http://www.ncbi.nlm.nih.gov/gene/147687
